microRNA set: IFT52
Species: Homo sapiens
Database: miEAA, miRTarBase mature

microRNAs (1):
- hsa-miR-1-3p
